Organism: Escherichia coli K-12
Source: Gene Ontology annotations
Aspect: biological process
Evidence codes: IDA direct assay

Genes annotated directly (1):
- tnaA (tryptophanase): involved in, IDA PMID:29454749; IDA PMID:33481771

GO term: indole metabolic process
The chemical reactions and pathways involving indole (2,3-benzopyrrole), the basis of many biologically active substances (e.g. serotonin, tryptophan).
Identifier: GO:0042431
Synonyms: indole metabolism
Parent terms: is a indole-containing compound metabolic process
